BMP binding
Bos taurus, Gene Ontology annotations

Binding to a member of the bone morphogenetic protein (BMP) family.

Identifier: GO:0036122
Synonyms: bone morphogenetic protein binding
Parent terms: is a cytokine binding
Aspect: molecular function
Evidence codes: IBA biological aspect of ancestor; IEA electronic annotation

Genes annotated directly (4):
- CHRD (chordin): enables, IBA; IEA
- CHRDL1 (chordin like 1): enables, IBA
- ENG (endoglin): contributes to, IEA
- SOST (sclerostin): enables, IBA

Genes annotated directly: enables, IEA (11):
BMPR1B, BMPR2, CER1, COMP, GDF5, GREM1, HJV, NBL1, SOSTDC1, TGFBR3, UCMA
